GO term: mammary gland formation
Species: Mus musculus
Database: Gene Ontology annotations
Description: The process pertaining to the initial formation of the mammary gland from unspecified parts. The process begins with formation of the mammary line and ends when the solid mammary bud invades the primary mammary mesenchyme.
Identifier: GO:0060592
Parent terms: is a anatomical structure formation involved in morphogenesis; part of mammary gland morphogenesis
Child terms with annotated genes: mammary gland specification (3); mammary placode formation (4)
Aspect: biological process
Evidence codes: IMP mutant phenotype

Genes annotated directly (1):
- Bmp4 (bone morphogenetic protein 4): acts upstream of or within, IMP (results in formation of embryo) PMID:17071745

Further genes annotated to more specific terms (7):
Fgf10 Nrg3 Tbx3 Gli3 Tbx2 Lrp6 Pax3
